GO term: positive regulation of organelle assembly
Species: Canis lupus familiaris
Database: Gene Ontology annotations
Description: Any process that activates or increases the frequency, rate or extent of organelle assembly.
Identifier: GO:1902117
Synonyms: up regulation of organelle assembly; up-regulation of organelle assembly; upregulation of organelle assembly
Parent terms: is a positive regulation of organelle organization; is a positive regulation of cellular component biogenesis; is a regulation of organelle assembly
Regulates: positively regulates organelle assembly
Child terms with annotated genes: positive regulation of cytoplasmic mRNA processing body assembly (4); positive regulation of cilium assembly (21); positive regulation of centriole replication (7); positive regulation of cytoplasmic stress granule assembly (1); positive regulation of extracellular exosome assembly (2); positive regulation of spindle assembly (4); positive regulation of autophagosome assembly (12)
Aspect: biological process
Evidence codes: IEA electronic annotation

Genes annotated directly (3):
- CEP120 (centrosomal protein 120): involved in, IEA
- STX18 (syntaxin 18): involved in, IEA
- CPAP (centrosome assembly and centriole elongation protein): involved in, IEA

Further genes annotated to more specific terms (49):
- HAP1 (huntingtin associated protein 1)
- LRSAM1 (leucine rich repeat and sterile alpha motif containing 1)
- PIP4K2A (phosphatidylinositol-5-phosphate 4-kinase type 2 alpha)
- TRIM32 (tripartite motif containing 32)
- CCP110 (centriolar coiled-coil protein 110)
- WRAP73 (WD repeat containing, antisense to TP73)
- IFT88 (intraflagellar transport 88)
- ZMYND10 (zinc finger MYND-type containing 10)
- NUMA1 (nuclear mitotic apparatus protein 1)
- RALB (RAS like proto-oncogene B)
- ARHGAP35 (Rho GTPase activating protein 35)
- NUP62 (nucleoporin 62)
- SEPTIN7 (septin 7)
- CEP135 (centrosomal protein 135)
- CAPRIN1 (cell cycle associated protein 1)
- WIPI1 (WD repeat domain, phosphoinositide interacting 1)
- PIP4K2B (phosphatidylinositol-5-phosphate 4-kinase type 2 beta)
- SDC1 (syndecan 1)
- KCTD10 (potassium channel tetramerization domain containing 10)
- CROCC (ciliary rootlet coiled-coil, rootletin)
- IFT20 (intraflagellar transport 20)
- SDC4 (syndecan 4)
- SAXO1 (stabilizer of axonemal microtubules 1)
- MNS1 (meiosis specific nuclear structural 1)
- DYNC1H1 (dynein cytoplasmic 1 heavy chain 1)
- CCDC15 (coiled-coil domain containing 15)
- SNX18 (sorting nexin 18)
- ATM (ATM serine/threonine kinase)
- RAB11FIP3 (RAB11 family interacting protein 3)
- ENTR1 (endosome associated trafficking regulator 1)
- MAPK15 (mitogen-activated protein kinase 15)
- SNX7 (sorting nexin 7)
- ATG2A (autophagy related 2A)
- CNOT6 (CCR4-NOT transcription complex subunit 6)
- KCTD17 (potassium channel tetramerization domain containing 17)
- TMEM216 (transmembrane protein 216)
- CEP295 (centrosomal protein 295)
- CNOT1 (CCR4-NOT transcription complex subunit 1)
- CCDC88A (coiled-coil domain containing 88A)
- SPAG5 (sperm associated antigen 5)
- TAPT1 (transmembrane anterior posterior transformation 1)
- PAN2 (poly(A) specific ribonuclease subunit PAN2)
- PPP1R35 (protein phosphatase 1 regulatory subunit 35)
- STIL (STIL centriolar assembly protein)
- SNX4 (sorting nexin 4)
- SASS6 (SAS-6 centriolar assembly protein)
- GSK3B (glycogen synthase kinase 3 beta)
- PAN3 (poly(A) specific ribonuclease subunit PAN3)
- CHEK2 (checkpoint kinase 2)
